Compound: Doramapimod
Species: Homo sapiens
Database: DSigDB
Evidence: kinase inhibitor profiling, Roche panel

Targets (2):
- MAPK14 (mitogen-activated protein kinase 14): Ki 7.94328 nM
- MAPK9 (mitogen-activated protein kinase 9): Ki 6.30957 nM
